Disease: hypomyelinating leukodystrophy 18
Species: Drosophila melanogaster
Database: Alliance of Genome Resources disease annotations
Description: A hypomyelinating leukodystrophy characterized by onset of global developmental delay in infancy or early childhood that has material basis in homozygous or compound heterozygous mutation in the DEGS1 gene on chromosome 1q42.
Identifier: DOID:0070399
Synonyms: DEGS1-RELATED CONDITION; HLD18
Parent terms: is a autosomal recessive disease; is a hypomyelinating leukodystrophy
Evidence codes: IEA electronic annotation

Associated genes (1):
- ifc (infertile crescent): implicated via orthology, IEA based on DEGS1 (Hsa)
